Gene list: BL3498 (JAK2)
Species: Homo sapiens
Database: Harmonizome dataset NURSA Protein Complexes
Set type: protein complex
Association: protein-protein complex associations by identification of protein in complex recovered using IP-MS
Measurement: protein complex by immuno-precipitation followed by mass spectrometry

Genes (24):
CTBP2, DCD, DSP, ESRRA, FAT1, HNRNPA2B1, HSPA1B, HSPA5, HSPA6, LACRT, NUCKS1, NUMA1, PGBD2, PLEKHM1, RPL18, RPLP0, SERPINC1, SPACA7, TUBB, TUBB2A, UBQLN4, VCP, VTN, XRCC6
